Phenotype: Bilateral cryptorchidism
Species: Homo sapiens
Database: Human Phenotype Ontology gene annotations
Description: Absence of both testes from the scrotum owing to failure of the testis or testes to descend through the inguinal canal to the scrotum.
Identifier: HP:0008689
Synonyms: Cryptorchidism, bilateral
Parent terms: is a Cryptorchidism

Genes with this phenotype in their diseases (62):
- ALX4 (ALX homeobox 4): frontonasal dysplasia with alopecia and genital anomaly (OMIM:613451, 2/2)
- AMH (anti-Mullerian hormone): persistent Mullerian duct syndrome (OMIM:261550, 2/2)
- AMHR2 (anti-Mullerian hormone receptor type 2): persistent Mullerian duct syndrome (OMIM:261550, 2/2)
- AR (androgen receptor): Partial androgen insensitivity syndrome (ORPHA:90797, frequent); Complete androgen insensitivity syndrome (ORPHA:99429, very frequent)
- ASH1L (ASH1 like histone lysine methyltransferase): intellectual developmental disorder, autosomal dominant 52 (OMIM:617796, 1/1)
- ATP6V1A (ATPase H+ transporting V1 subunit A): autosomal recessive cutis laxa type 2D (OMIM:617403, 2/4)
- ATP6V1E1 (ATPase H+ transporting V1 subunit E1): autosomal recessive cutis laxa type 2C (OMIM:617402)
- C2CD3 (C2 domain containing 3 centriole elongation regulator): Orofaciodigital syndrome type 14 (ORPHA:434179, frequent)
- CDH11 (cadherin 11): Elsahy-Waters syndrome (OMIM:211380, 1/1)
- COLEC10 (collectin subfamily member 10): 3MC syndrome (ORPHA:293843, frequent)
- COLEC11 (collectin subfamily member 11): 3MC syndrome (ORPHA:293843, frequent)
- CPLANE1 (ciliogenesis and planar polarity effector complex subunit 1): Orofaciodigital syndrome type 6 (ORPHA:2754, frequent)
- CREBBP (CREB binding lysine acetyltransferase): Rubinstein-Taybi syndrome due to CREBBP mutations (OMIM:180849, 2/2)
- CYP17A1 (cytochrome P450 family 17 subfamily A member 1): Congenital adrenal hyperplasia due to 17-alpha-hydroxylase deficiency (ORPHA:90793, frequent)
- DHRS3 (dehydrogenase/reductase 3): craniosynostosis-scoliosis syndrome (OMIM:621499, 1/1)
- DNAJC19 (DnaJ heat shock protein family (Hsp40) member C19): Dilated cardiomyopathy with ataxia (ORPHA:66634, occasional)
- EP300 (EP300 lysine acetyltransferase): Rubinstein-Taybi syndrome due to CREBBP mutations (OMIM:180849, 2/2)
- ERCC6 (ERCC excision repair 6, chromatin remodeling factor): De Sanctis-Cacchione syndrome (OMIM:278800, 1/1)
- FAM149B1 (family with sequence similarity 149 member B1): Orofaciodigital syndrome type 6 (ORPHA:2754, frequent)
- FARS2 (phenylalanyl-tRNA synthetase 2, mitochondrial): Autosomal recessive spastic paraplegia type 77 (ORPHA:466722, occasional)
- FDFT1 (farnesyl-diphosphate farnesyltransferase 1): squalene synthase deficiency (OMIM:618156, 1/2)
- FGD1 (FYVE, RhoGEF and PH domain containing 1): Aarskog-Scott syndrome, X-linked (OMIM:305400, 1/1)
- GTF2H5 (general transcription factor IIH subunit 5): trichothiodystrophy 3, photosensitive (OMIM:616395, 1/1)
- HYAL2 (hyaluronidase 2): Muggenthaler-Chowdhury-Chioza syndrome (OMIM:621063, 1/1)
- IFT172 (intraflagellar transport 172): Bardet-Biedl syndrome 20 (OMIM:619471, 1/2)
- IGBP1 (immunoglobulin binding protein 1): corpus callosum, agenesis of, with impaired intellectual development, ocular coloboma, and micrognathia (OMIM:300472, 1/2)
- KAT6A (lysine acetyltransferase 6A): autosomal dominant intellectual disability-craniofacial anomalies-cardiac defects syndrome (OMIM:616268, 1/2)
- KCNK3 (potassium two pore domain channel subfamily K member 3): developmental delay with sleep apnea (OMIM:621402, 1/1)
- KDM2B (lysine demethylase 2B): neurodevelopmental disorder with congenital cardiac defects and variable renal and ocular abnormalities (OMIM:621474, 1/1)
- KIAA0753 (KIAA0753): Orofaciodigital syndrome type 6 (ORPHA:2754, frequent)
- KIF7 (kinesin family member 7): Orofaciodigital syndrome type 6 (ORPHA:2754, frequent)
- KLHL15 (kelch like family member 15): intellectual developmental disorder, X-linked 103 (OMIM:300982, 1/1)
- LSS (lanosterol synthase): alopecia-intellectual disability syndrome 4 (OMIM:618840, 1/6)
- MASP1 (MBL associated serine protease 1): 3MC syndrome (ORPHA:293843, frequent)
- MCM5 (minichromosome maintenance complex component 5): Meier-Gorlin syndrome 8 (OMIM:617564, 1/1)
- MEGF8 (multiple EGF like domains 8): MEGF8-related Carpenter syndrome (OMIM:614976, 2/5)
- MRAP (melanocortin 2 receptor accessory protein): glucocorticoid deficiency 2 (OMIM:607398, 1/1)
- NFIX (nuclear factor I X): Marshall-Smith syndrome (OMIM:602535, 1/2)
- NONO (non-POU domain containing octamer binding): Macrocephaly-intellectual disability-left ventricular non compaction syndrome (ORPHA:466791, occasional)
- NOTCH3 (notch receptor 3): autosomal recessive cerebral arteriopathy with subcortical infarcts and leukoencephalopathy 1 (OMIM:621295, 1/2)
- ODC1 (ornithine decarboxylase 1): Global developmental delay-alopecia-macrocephaly-facial dysmorphism-structural brain anomalies syndrome (ORPHA:544488, frequent)
- OFD1 (OFD1 centriole and centriolar satellite protein): Orofaciodigital syndrome type 6 (ORPHA:2754, frequent)
- PAICS (phosphoribosylaminoimidazole carboxylase and phosphoribosylaminoimidazolesuccinocarboxamide synthase): PHOSPHORIBOSYLAMINOIMIDAZOLE CARBOXYLASE DEFICIENCY (OMIM:619859, 1/1)
- PDE6D (phosphodiesterase 6D): Orofaciodigital syndrome type 6 (ORPHA:2754, frequent)
- POLE (DNA polymerase epsilon, catalytic subunit): intrauterine growth retardation, metaphyseal dysplasia, adrenal hypoplasia congenita, genital anomalies, and immunodeficiency (OMIM:618336, 7/7)
- POLR1A (RNA polymerase I subunit A): acrofacial dysostosis Cincinnati type (OMIM:616462, 1/1)
- RIPK4 (receptor interacting serine/threonine kinase 4): Bartsocas-Papas syndrome 1 (OMIM:263650, occasional)
- RPL10 (ribosomal protein L10): intellectual developmental disorder, X-linked, syndromic 35 (OMIM:300998, 2/4)
- RYR1 (ryanodine receptor 1): King Denborough syndrome (OMIM:619542, 1/1)
- SMARCAL1 (SNF2 related chromatin remodeling annealing helicase 1): Schimke immuno-osseous dysplasia (OMIM:242900, 1/1)
- SRY (sex determining region Y): 45,X/46,XY mixed gonadal dysgenesis (ORPHA:1772, frequent)
- TCTN3 (tectonic family member 3): Orofaciodigital syndrome type 6 (ORPHA:2754, frequent)
- TM2D3 (TM2 domain containing 3): neurocardiorenal malformation syndrome (OMIM:621379, 1/1)
- TMEM216 (transmembrane protein 216): Orofaciodigital syndrome type 6 (ORPHA:2754, frequent)
- TMEM231 (transmembrane protein 231): Orofaciodigital syndrome type 6 (ORPHA:2754, frequent)
- TOP2B (DNA topoisomerase II beta): B-cell immunodeficiency, distal limb anomalies, and urogenital malformations (OMIM:609296, 1/1)
- TOPORS (TOP1 binding arginine/serine rich protein, E3 ubiquitin ligase): Orofaciodigital syndrome type 6 (ORPHA:2754, frequent)
- TWIST1 (twist family bHLH transcription factor 1): Sweeney-Cox syndrome (OMIM:617746, 1/1)
- VPS50 (VPS50 subunit of EARP/GARPII complex): neurodevelopmental disorder with microcephaly, seizures, and neonatal cholestasis (OMIM:619685, 1/2)
- WDR37 (WD repeat domain 37): neurooculocardiogenitourinary syndrome (OMIM:618652, 2/2)
- ZBTB20 (zinc finger and BTB domain containing 20): Primrose syndrome (OMIM:259050, occasional); Intellectual disability-cataracts-calcified pinnae-myopathy syndrome (ORPHA:3042, frequent)
- ZRSR2 (zinc finger CCCH-type, RNA binding motif and serine/arginine rich 2): orofaciodigital syndrome 21 (OMIM:301132, 4/6)
